ZNF560 (zinc finger protein 560)
Homo sapiens, ChEA3 tissue library, all tissues

Content: genes co-expressed with the factor in samples of this tissue

Co-expressed genes (300):
C1GALT1P1, PDZPH1P, USP9YP14, ETV1, OVCH1, ZNF781, RP11-133L14.2, RP11-383G10.1, CTD-2623N2.3, RP11-90O23.1, GS1-124K5.7, ASCL4, RP11-420A21.1, FGD6, HTR4, SNAPC5P1, RP11-720N19.1, H2BP1, ZNF37CP, RP11-700F16.2, HERC2P7, ARHGAP32, RP11-252A24.8, CTD-2542C24.3, OTUD7B,
CLPSL2, AC060834.2, RPL21P13, RPS12P20, C19orf67, CTC-360J11.4, SLC35F1, TBPL1, ZFP30, RP11-573M3.3, SPATA6, RPL21P122, PSMD12, MEIOC, BCHE, SOX4, CIPC, FAM185BP, ZNF37BP, DDHD1, RP11-271C24.3, POTEC, PAICSP4, FAM13A, CFAP77,
KHDC3L, ZNF736, PFN2, ZNF44, TDH, TTLL13, DUXAP1, ERLEC1, CATSPERT, ZNF277, TAFA4, HTN3, CSMD1, AC016582.2, HPSE, NDUFA5, MARCHF7, SUMO4, ZNF254, RP1-7G5.5, KCNJ14, NKAP, PRORY, VTA1, ZNF425,
SUCLG2P4, ARHGAP12, CENPQ, RP13-228J13.6, SLC9D1, USP31, DPF3, ANGPTL1, MED23, CLDN22, BRI3BPP1, SAXO6, RP11-690G19.4, UBLCP1, EIF1AD, EEF1B2P3, FCRL5, CTD-2006C1.10, SEL1L2, ZFAND4, HAT1, SUGT1, CTH, MARCKS, RND3,
RP11-454P7.3, AC007562.1, HDGFL1, FAM111B, DEPDC7, GPBP1, RP11-453N18.1, CTD-2186M15.1, IL1RAPL1, RP5-1021I20.4, PLSCR5, OOEP, C6orf62, TEX35, SRD5A1, DPPA5, MGA, RP11-749H20.3, TET1, ULBP1, ZNF571, SALL3, PIGW, PDIK1L, RP13-726E6.2,
PTPN14, RFTN2, GDF9, LNP1, NSA2, NPIPA2, HTRA4, MAEL, ACTG1P18, TUBBP5, CEP78, ASS1P11, ARMC8, AC023271.1, USP9YP4, AC013439.4, CTC-260E6.9, RPL21P23, FOXR1, SRGAP2B, SLC22A16, ACTL8, GPHA2, UNGP3, AP002962.1,
PABPN1L, RP3-454G6.2, DCX, BMPR1B, HHAT, RP11-176H8.1, NANOGP1, NLRP13, PRAMEF19, NLRP9, PRAMEF22, MBD3L2, FAM124A, NAA11, RP11-680E19.1, GPR82, CUL4B, CDK7, IGDCC4, RP11-174O3.1, PRAMEF4, DMRTB1, MBD3L3, KPNA7, PRAMEF14,
NLRP4, RPL37, TTK, ZP4, ZNF555, RP11-578F21.3, ZNF45, ZSCAN5B, TUBB7P, PRAMEF5, RP11-72B4.2, LY6G6F, PRAMEF25, PRAMEF11, IQUB, C5orf34, EMC2, USP32P2, AMD1P3, SPATA2P1, OR7D2, WNK3, PDS5B, TUBB8P7, DHX57,
SKA2P1, BNIP3P17, HNRNPA1P8, GALNTL5, TXNDC12, RBM7, PAICSP1, RP11-47I22.4, REST, MTND5P9, DUXA, GLIPR1L2, CD36, GHC-210E9.2, TIGD1, MRPS21P3, OR8G5, NHSL1, CEBPZ, ZNF732, UGP2, H1-8, PROX1, SCN1A, CASP8AP2,
NUP133, AASS, GEMIN5, CTD-3018O17.6, CSTF3, MKRN6P, AC006116.13, CCNB1, CUL5, GTF2A1L, CLEC1B, ADGRG2, TCF4, ISM2, EPS15P1, YEATS4, LEUTX, TMC2, ZNF354A, CFAP58, WDR89, DPPA3, EEF1DP3, ZNF814, GTF2E1,
EZHIP, GIP, DCLK1, ABHD12B, SRGAP2, CTB-25J19.1, BOD1, CTXND1, BEST3, PRAMEF15, CKAP5, TPK1, CNGB3, ACCSL, ZNF840P, ASB4, RPS27, CYP2U1, BNIP2, PABIR1, DPPA2, MYO1H, EFCAB6, PRPF40A, FIGLA,
SPATA6L, NLRP11, OMD, DPH6, KDM4D, HNRNPCL2, TWF1P1, CDC25C, TAB2, HNRNPCL1, DENND2C, BRAFP1, TUBB8P4, BUB1B, PIBF1, SLC25A15, ZNF534, FAM86JP, FPGT, HSF2BP, TECTA, BMS1P17, AP5M1, MIS18A, ZNF398
